# FOXD4L3 (forkhead box D4 like 3)

Organism: Homo sapiens
Source: ChEA3, ARCHS4 co-expression library
Content: the 300 genes whose expression follows the factor's most closely across public RNA-seq samples

Co-expressed genes (300):
POU4F2, HBE1, FOXD4L6, PLA2R1, PPIAP31, TUBB8P5, TSPY20P, ZNF304, ZNF428, VPS37D, CHRNA6, TRAJ36, CTXN3, QRICH2, FOXD4, ABCG4, NPRL3, NHLH2, NDUFA3P6, DCAF12L2, PXT1, GGTA2P, SGSM1, FOXD4L4, KRTAP1-3,
NSG1, HBG1, WBP11P1, KRT18P31, TCEAL5, HS3ST5, DYNLT2, LRRC53, GET1P1, DNASE1L2, OR14I1, SLC9C1, CDK5R1, TAS2R6P, OR10G7, CNTNAP5, CATSPERT, FZR1, ZFP64P1, TXNP7, RPS4XP13, TPT1P14, OR5K2, GNAI3, E4F1,
CELF4, DHH, OR6L2P, TRIM60P18, PPP1R10, ZNF446, CEACAM16, MCCD1, PSMC1P10, ACP4, OR4A8, SIAH3, MSLNL, KHDRBS3, SLFNL1, BDH1, TIGD5, MAP6, TENM2, INSRR, MTCO1P35, RUNDC3B, LHX1, RPS3AP2, WFIKKN1,
VSTM2B, RAB28P5, FOXD4L5, ABCG8, OR10G9, EIF1, ADAMTS13, DMPK, BEX1, GUCY1B1, RNF4, RPL4P4, MAP3K12, GRIA4, CHRNB3, NSG2, LMLN, NACAP2, CRIPTOP5, ZNF614, B3GAT1, PTOV1, PCGF1, RNF225, P2RY11,
ACTG1P20, BRPF1, TRIM52, BTBD7, TSPYL6, OLFM1, OSTCP1, RUNDC3A, C1QTNF8, TUBGCP4, FAM135B, STX1A, GTF2IP13, TRIM41, DNM1P51, PTPRT, CFL1P5, OR4C13, RNF112, KCNA4, RECQL4, ADO, GPR19, OR2C1, NPY2R,
LENEP, MFSD12, RPL15P4, FOXD4L1, RABL6, LRFN4, EPM2AIP1, ZBTB45, GRM1, PEX12, ZNF541, TMEM200B, TSPYL4, MAU2, CD84, MED27, SPDYE7P, EIF1B, KRT18P57, DUX4L7, GATC, HBG2, SLC26A10P, ZSCAN12, APBA1,
SNRPFP4, ZNF222, TMEM184A, ZNF383, TRAJ16, SPATA9, RAET1K, UBE2Q1, ZNF831, YPEL4, ITGB1BP2, KIDINS220, PDPK1, GOLGA7B, KCNK15, TRNT1, MAPT, GADD45A, YTHDF2P1, SRCIN1, PBX1, PRSS53, RPS23P5, TMEM120B, RASAL1,
SLC10A3, ZNF324B, TMEM191B, NAA10, TOX2, CACTIN, ANGEL1, ZNF276, ZC2HC1A, ZMIZ1, RAB26, ZFP28, ZNF747, ALG12, MRPL53, GRAMD4P6, SP6, ARL10, RSRC2, GGCX, MTND6P6, HEATR4, ALG13, MED31, SLC9A5,
HBA1, ZNF776, MT1XP1, ZNF602P, TBC1D22B, CACNA1B, DENND5B, MTND1P9, SLC22A15, MPPED1, MSANTD3-TMEFF1, ANTKMT, DGKQ, HOXD9, ZNF774, CAV3, ZNF597, ALLC, SPSB2, JMJD8, MMEL1, ONECUT2, SRCAP, SULT4A1, ZACN,
TCEAL7, IRX4, GPR34, BRSK2, KAZALD1, EML5, ATP8A1, RGS21, ZNF2, POMZP3, CSNK1D, EME2, USP17L11, RESP18, MED28P8, B3GALT6, HIGD1AP12, SYCE1, SMG1P7, HCRTR1, ATL1, ANKRD34A, SPHK2, MORN4, USP6,
GPR179, SCN3A, CIMAP1A, CDH7, P2RX6, RPS29P25, NAPEPLD, BEX4, DNM3, MCRIP2, APEX1, HBZ, MATCAP1, PHACTR2P1, PPP4R3B, NRXN3, SLC30A3, NANOGNBP3, PALM2AKAP2, KLB, MSTO2P, KRT8P24, RFESD, RTEL1-TNFRSF6B, NLE1,
SGIP1, CHIAP3, CEBPG, AUTS2, ARL17A, MSH4, SELPLG, ZNF629, SLC2A11, POGK, KRT40, H2AB2, FCGR1BP, RAB11FIP3, SPO11, PKIA, SLC4A1AP, OR5BA1P, EBF1, ST3GAL2, TMEM145, ATAD3B, DXO, CKMT1B, TSPAN11
